microRNA set: MIR862
Organism: Arabidopsis thaliana
Source: miEAA, miRBase Family precursor

microRNAs (1):
- ath-MIR862
